Organism: Homo sapiens
Source: Alliance of Genome Resources disease annotations
Evidence codes: IAGP association of genotype and phenotype; IEA electronic annotation

Associated genes (4):
- ALPG (alkaline phosphatase, germ cell): implicated via orthology, IEA based on PHO8 (Sce)
- ALPI (alkaline phosphatase, intestinal): implicated via orthology, IEA based on PHO8 (Sce)
- ALPL (alkaline phosphatase, biomineralization associated): implicated, IAGP PMID:8406453 | implicated via orthology, IEA based on PHO8 (Sce), alpl (Dre)
- ALPP (alkaline phosphatase, placental): implicated via orthology, IEA based on PHO8 (Sce)

Disease: hypophosphatasia
A syndrome characterized by disruption of mineralization of bones and teeth that has material basis in mutation in the ALPL gene on chromosome 1p36.12.
Identifier: DOID:14213
Synonyms: deficiency of alkaline phosphatase; hypophosphatasias
Parent terms: is a autosomal genetic disease; is a syndrome; is a metal metabolism disorder
Child terms with annotated genes: adult hypophosphatasia (1); infantile hypophosphatasia (4); childhood hypophosphatasia (1)
